GO term: homing of group II introns
Species: Arabidopsis thaliana
Database: Gene Ontology annotations
Description: Lateral transfer of a group II intron to a homologous allele that lacks the intron, mediated by a site-specific endonuclease encoded within the mobile intron; group II introns are self-splicing introns with a conserved secondary structure.
Identifier: GO:0006315
Parent terms: is a intron homing
Aspect: biological process
Evidence codes: IBA biological aspect of ancestor

Genes annotated directly (2):
- AT1G74350 (Intron maturase, type II family protein): involved in, IBA
- AT5G04050 (RNA-directed DNA polymerase (reverse transcriptase)): involved in, IBA
